GO term: squalene monooxygenase activity
Species: Schizosaccharomyces pombe
Database: Gene Ontology annotations
Description: Catalysis of the reaction: H+ + NADPH + O2 + squalene = (S)-2,3-epoxysqualene + H2O + NADP+.
Identifier: GO:0004506
Synonyms: squalene,NADPH:oxygen oxidoreductase (2,3-epoxidizing) activity
Parent terms: is a oxidoreductase activity, acting on paired donors, with incorporation or reduction of molecular oxygen, reduced flavin or flavoprotein as one donor, and incorporation of one atom of oxygen
Aspect: molecular function
Evidence codes: IBA biological aspect of ancestor; IEA electronic annotation

Genes annotated directly (1):
- erg1 (squalene monooxygenase Erg1): enables, IEA; IBA
